# combined oxidative phosphorylation deficiency 13

Organism: Rattus norvegicus
Source: Rat Genome Database disease ontology annotations
Evidence codes: ISO sequence orthology

A combined oxidative phosphorylation deficiency characterized by development of severe neurological impairment in the first months of life that has material basis in homozygous or compound heterozygous mutation in the PNPT1 gene on chromosome 2p16.1.

Genes annotated directly (1):
- Pnpt1 (polyribonucleotide nucleotidyltransferase 1): ISO from OMIM; ISO from ClinVar PMID:17576681

Identifier: DOID:0111467
Synonyms: COMBINED OXIDATIVE PHOSPHORYLATION DEFECT TYPE 13; COXPD13
Parent terms: is a autosomal recessive disease; is a combined oxidative phosphorylation deficiency
